Organism: Sus scrofa
Source: Gene Ontology annotations
Aspect: molecular function
Evidence codes: IBA biological aspect of ancestor; IEA electronic annotation; ISS sequence or structural similarity

Genes annotated directly (1):
- AMY2 (amylase, alpha 2B (pancreatic)): enables, IEA; IBA; ISS

Genes annotated directly: enables, IEA; IBA (4):
I3LSA5 LOC100153854 LOC110258046 I3LLP2

GO term: alpha-amylase activity
Catalysis of the endohydrolysis of (1->4)-alpha-D-glucosidic linkages in polysaccharides containing three or more alpha-(1->4)-linked D-glucose units.
Identifier: GO:0004556
Parent terms: is a amylase activity
